Organism: Danio rerio
Source: Gene Ontology annotations
Aspect: biological process
Evidence codes: IBA biological aspect of ancestor; IEA electronic annotation

Genes annotated directly (2):
- ankrd53 (ankyrin repeat domain 53): involved in, IEA
- map9 (microtubule-associated protein 9): involved in, IBA

GO term: regulation of mitotic cytokinesis
Any process that modulates the frequency, rate or extent of mitotic cytokinesis.
Identifier: GO:1902412
Synonyms: regulation of cytokinesis after mitosis
Parent terms: is a regulation of cytokinesis
Regulates: regulates mitotic cytokinesis
